# Infantile Liver Failure Syndrome 2

Organism: Rattus norvegicus
Source: Rat Genome Database disease ontology annotations
Evidence codes: ISO sequence orthology

Genes annotated directly (1):
- Nbas (NBAS subunit of NRZ tethering complex): ISO from OMIM; ISO from ClinVar PMID:16199547

Identifier: DOID:9007272
Synonyms: FEVER-ASSOCIATED ACUTE INFANTILE LIVER FAILURE SYNDROME; ILFS2
Parent terms: is a infantile liver failure syndrome
